# PMC5425658-mmc2.xlsx-wikipathways GM E down-Gene Symbols

Organism: Homo sapiens
Source: Enrichr library Rummagene signatures
Set type: gene sets mined from supplementary tables of open-access papers
Resource: https://rummagene.com/

Labelled down (26):
- NR4A2 (nuclear receptor subfamily 4 group A member 2)
- BCL2L1 (BCL2 like 1)
- LAMB3 (laminin subunit beta 3)
- CELF4 (CUGBP Elav-like family member 4)
- AKR1C2 (aldo-keto reductase family 1 member C2)
- CDKN1C (cyclin dependent kinase inhibitor 1C)
- AKR1C4 (aldo-keto reductase family 1 member C4)
- ACTL6B (actin like 6B)
- AKR1C3 (aldo-keto reductase family 1 member C3)
- JAKMIP1 (janus kinase and microtubule interacting protein 1)
- CELSR3 (cadherin EGF LAG seven-pass G-type receptor 3)
- MAPT (microtubule associated protein tau)
- GNG2 (G protein subunit gamma 2)
- PTPRC (protein tyrosine phosphatase receptor type C)
- TMOD1 (tropomodulin 1)
- GPD1 (glycerol-3-phosphate dehydrogenase 1)
- ARG1 (arginase 1)
- MAP2K3 (mitogen-activated protein kinase kinase 3)
- CACNA1C (calcium voltage-gated channel subunit alpha1 C)
- RPH3A (rabphilin 3A)
- KCNJ3 (potassium inwardly rectifying channel subfamily J member 3)
- TUBA4A (tubulin alpha 4a)
- GAD1 (glutamate decarboxylase 1)
- AKR1C1 (aldo-keto reductase family 1 member C1)
- ERBB4 (erb-b2 receptor tyrosine kinase 4)
- HIVEP3 (HIVEP zinc finger 3)

Study: PMC5425658
